multicentric osteolysis, nodulosis, and arthropathy
Homo sapiens, GenCC gene-disease validity submissions

Identifier: MONDO:0009809

Genes (1):
- MMP2 (matrix metallopeptidase 2): strong (autosomal recessive, Ambry Genetics); strong (autosomal recessive, Labcorp Genetics (formerly Invitae)) PMID:373578 PMID:11431697; strong (autosomal recessive, PanelApp Australia) PMID:11431697 PMID:15691365
